# GO0042733 embryonic digit morphogenesis

Organism: Rattus norvegicus
Source: miEAA, miRWalk GO mature

microRNAs (1):
- rno-miR-34a-5p
